Organism: Homo sapiens
Source: Harmonizome dataset NURSA Protein-Protein Interactions
Set type: interacting protein
Association: protein-protein associations by co-occurrence of proteins in complexes recovered using IP-MS
Measurement: protein complex by immuno-precipitation followed by mass spectrometry

Genes (6):
- SIN3A (SIN3 transcription regulator family member A)
- SUDS3 (SIN3A corepressor complex component SDS3)
- BRMS1 (BRMS1 transcriptional repressor and anoikis regulator)
- SAP130 (Sin3A associated protein 130)
- FOXK2 (forkhead box K2)
- ARID4A (AT-rich interaction domain 4A)

Set: ARID4B
AT rich interactive domain 4B (RBP1-like). This gene encodes a protein with sequence similarity to retinoblastoma-binding protein-1. The encoded protein is a subunit of the histone deacetylase-dependant SIN3A transcriptional corepressor complex, which functions in diverse cellular processes including proliferation, differentiation, apoptosis, oncogenesis, and cell fate determination. The gene product is recognized by IgG antibody isolated from a breast cancer patient and appears to be a molecular marker associated with a broad range of human malignancies. Alternate transcriptional splice variants encoding different isoforms have been characterized. [provided by RefSeq, Jul 2008] (NCBI Entrez Gene Database, 51742)
Link: http://www.ncbi.nlm.nih.gov/gene/51742
